# PPP4R1

Organism: Homo sapiens
Source: miEAA, NPInter mature

microRNAs (2):
- hsa-miR-152-3p
- hsa-miR-149-3p
